cystic fibrosis
Homo sapiens, Alliance of Genome Resources disease annotations

A syndrome that is characterized by the buildup of thick, sticky mucus that can damage many organs.

Identifier: DOID:1485
Synonyms: CF; CFM1; cystic fibrosis of pancreas; fibrocystic disease of pancreas; mucoviscidosis; pancreas fibrocystic disease
Parent terms: is a autosomal recessive disease; is a syndrome; is a pancreas disease; is a intestinal obstruction; is a lung disease; is a Infant, Newborn, Diseases
Evidence codes: IAGP association of genotype and phenotype; IDA direct assay; IEA electronic annotation; IEP expression pattern; IGI genetic interaction; IMP mutant phenotype

Associated genes (100):
- SFTPC (surfactant protein C): marker, IEP PMID:15271694
- TLR4 (toll like receptor 4): marker, IEP PMID:20717938
- IL1RN (interleukin 1 receptor antagonist): marker, IEP PMID:12547728; IEP PMID:10515411
- SERPINA3 (serpin family A member 3): implicated, IDA PMID:11120905
- PRSS3 (serine protease 3): marker via orthology, IEA based on Prss2 (Rno)
- GSTM3 (glutathione S-transferase mu 3): implicated, IAGP PMID:15115915
- SFTPD (surfactant protein D): marker, IEP PMID:18211966
- TLR5 (toll like receptor 5): implicated, IAGP PMID:21068401 | marker, IEP PMID:18684966
- PRSS1 (serine protease 1): marker via orthology, IEA based on Prss2 (Rno)
- EDEM1 (ER degradation enhancing alpha-mannosidase like protein 1): implicated via orthology, IEA based on MNL1 (Sce)
- ABCB4 (ATP binding cassette subfamily B member 4): implicated via orthology, IEA based on STE6 (Sce)
- CCL4 (C-C motif chemokine ligand 4): marker, IEP PMID:20575639; IEP PMID:19386685
- TGFB1 (transforming growth factor beta 1): implicated, IAGP | marker, IEP PMID:19830844
- C5 (complement C5): marker, IEP PMID:3540828
- DEFB4A (defensin beta 4A): marker, IEP PMID:9843998
- CXCL9 (C-X-C motif chemokine ligand 9): marker, IEP PMID:19597126
- EDN1 (endothelin 1): marker, IEP PMID:10445603
- GSTT1 (glutathione S-transferase theta 1): implicated, IAGP PMID:23758905; IAGP PMID:24593045
- IGF1 (insulin like growth factor 1): marker, IEP PMID:22461702
- IL9R (interleukin 9 receptor): marker, IEP PMID:12782818
- MUC5AC (mucin 5AC, oligomeric mucus/gel-forming): marker, IEP PMID:17255563
- SLC26A9 (solute carrier family 26 member 9): implicated, IAGP PMID:23670970; IGI PMID:31581148
- SLC9A3 (solute carrier family 9 member A3): implicated, IAGP PMID:29635781
- FAS (Fas cell surface death receptor): implicated, IAGP PMID:18685642
- MPO (myeloperoxidase): implicated, IDA PMID:20954832; IAGP PMID:16883063
- CCL17 (C-C motif chemokine ligand 17): marker, IEP PMID:18026571
- MMP9 (matrix metallopeptidase 9): marker, IEP PMID:17526676; IEP PMID:25545245
- PLEKHG6 (pleckstrin homology and RhoGEF domain containing G6): implicated, IGI PMID:16463024
- PPARA (peroxisome proliferator activated receptor alpha): marker, IEP PMID:16875506
- SFTPB (surfactant protein B): marker, IEP PMID:17507829
- IGFBP3 (insulin like growth factor binding protein 3): marker, IEP PMID:15310308
- PTGDR2 (prostaglandin D2 receptor 2): marker, IEP PMID:18334635
- CFTR (CF transmembrane conductance regulator): implicated, IAGP PMID:1283149; IAGP PMID:11732487; IAGP PMID:2344617; 14 more | implicated via orthology, IEA based on Cftr (Mmu), Cftr (Rno), cftr (Dre) | marker, IEP PMID:17902144
- GC (GC vitamin D binding protein): marker, IEP PMID:6793502
- ABCB11 (ATP binding cassette subfamily B member 11): implicated via orthology, IEA based on STE6 (Sce)
- SFTPA1 (surfactant protein A1): marker, IEP PMID:15271694
- CXCL1 (C-X-C motif chemokine ligand 1): marker, IEP PMID:19597126
- CCR3 (C-C motif chemokine receptor 3): marker, IEP PMID:19017998
- IL1B (interleukin 1 beta): marker, IEP PMID:10515411 | implicated, IAGP PMID:19431193
- MIF (macrophage migration inhibitory factor): implicated, IAGP PMID:16179637
- IL1A (interleukin 1 alpha): marker, IEP PMID:8333775
- ADRB1 (adrenoceptor beta 1): marker, IEP PMID:20203292
- HSPA1A (heat shock protein family A (Hsp70) member 1A): implicated, IAGP PMID:21993476
- CXCR3 (C-X-C motif chemokine receptor 3): marker, IEP PMID:19017998
- LBP (lipopolysaccharide binding protein): marker, IEP PMID:16183806
- HBB (hemoglobin subunit beta): implicated, IDA PMID:1841815 | marker, IEP PMID:3346774
- TLR9 (toll like receptor 9): implicated, IAGP PMID:20837493
- IL17A (interleukin 17A): marker, IEP PMID:21109552; IEP PMID:19342416
- ABCB5 (ATP binding cassette subfamily B member 5): implicated via orthology, IEA based on STE6 (Sce)
- BGLAP (bone gamma-carboxyglutamate protein): marker, IEP PMID:16622660
- IL18BP (interleukin 18 binding protein): marker, IEP PMID:20026745
- TIMP1 (TIMP metallopeptidase inhibitor 1): marker, IEP PMID:25545245
- GSTM1 (glutathione S-transferase mu 1): implicated, IAGP PMID:10195071; IAGP PMID:23758905; IAGP PMID:24593045
- LEP (leptin): marker, IEP PMID:18353734
- CLCA1 (chloride channel accessory 1): marker, IEP PMID:15218996
- SLC6A14 (solute carrier family 6 member 14): implicated, IGI PMID:28756021; IAGP PMID:35372502; IAGP PMID:29635781
- GCLC (glutamate-cysteine ligase catalytic subunit): implicated, IAGP PMID:16690975
- INS (insulin): marker, IEP PMID:8348704; IEP PMID:9252906
- TNF (tumor necrosis factor): marker, IEP PMID:16183806; IEP PMID:7537567 | implicated, IAGP PMID:21993476
- SCNN1B (sodium channel epithelial 1 subunit beta): implicated via orthology, IEA based on Scnn1b (Mmu)
- FCGR2A (Fc gamma receptor IIa): implicated, IAGP
- MIR155 (microRNA 155): marker, IEP PMID:27689251
- HMOX1 (heme oxygenase 1): marker, IEP PMID:15184199
- CTSS (cathepsin S): marker, IEP PMID:26185365
- ABCB1 (ATP binding cassette subfamily B member 1): implicated via orthology, IEA based on STE6 (Sce)
- NOS3 (nitric oxide synthase 3): implicated, IAGP PMID:12406848
- ADRB3 (adrenoceptor beta 3): marker, IEP PMID:20203292
- AGER (advanced glycosylation end-product specific receptor): implicated, IAGP PMID:21993476 | marker, IEP PMID:24127697
- ABCC5 (ATP binding cassette subfamily C member 5): implicated via orthology, IEA based on YOR1 (Sce)
- NOS2 (nitric oxide synthase 2): marker, IEP PMID:16517573
- CCL2 (C-C motif chemokine ligand 2): marker, IEP PMID:20438838
- CCL11 (C-C motif chemokine ligand 11): marker, IEP PMID:17999785
- CHIT1 (chitinase 1): implicated, IDA PMID:27056270
- HFE (homeostatic iron regulator): implicated, IAGP PMID:30291871
- CSF3R (colony stimulating factor 3 receptor): marker, IEP PMID:19293384
- HAVCR2 (hepatitis A virus cellular receptor 2): marker, IEP PMID:21263071
- NOS1 (nitric oxide synthase 1): implicated, IAGP PMID:14760158; IDA PMID:11890749
- SCNN1A (sodium channel epithelial 1 subunit alpha): implicated, IGI PMID:16463024
- CYP1A1 (cytochrome P450 family 1 subfamily A member 1): implicated, IAGP PMID:14593914
- IL13 (interleukin 13): marker, IEP PMID:15463872
- LTA (lymphotoxin alpha): implicated, IAGP PMID:21993476
- FASLG (Fas ligand): marker, IEP PMID:10567629
- ADRB2 (adrenoceptor beta 2): marker, IEP PMID:20203292 | implicated, IAGP PMID:17502834
- CD40LG (CD40 ligand): marker, IEP PMID:15102009
- ABCC12 (ATP binding cassette subfamily C member 12): implicated via orthology, IEA based on YOR1 (Sce)
- MUC5B (mucin 5B, oligomeric mucus/gel-forming): marker, IEP PMID:11845304; IEP PMID:17255563
- PTX3 (pentraxin 3): implicated, IAGP PMID:20927127
- CLCN2 (chloride voltage-gated channel 2): implicated via orthology, IEA based on Clcn2 (Rno)
- MUC1 (mucin 1, cell surface associated): marker, IEP PMID:19960788
- IL6 (interleukin 6): marker, IEP PMID:16403491; IEP PMID:20438838
- IL9 (interleukin 9): marker, IEP PMID:12782818
- IL18 (interleukin 18): marker, IEP PMID:20026745
- ABCC4 (ATP binding cassette subfamily C member 4 (PEL blood group)): implicated via orthology, IEA based on Cftr (Dme)
- MUC2 (mucin 2, oligomeric mucus/gel-forming): marker, IEP PMID:9155717
- TNFRSF1A (TNF receptor superfamily member 1A): implicated, IGI PMID:16463024
- HLA-G (major histocompatibility complex, class I, G): marker, IEP PMID:20044437
- MBL2 (mannose binding lectin 2): implicated, IAGP PMID:10449435 | marker, IEP PMID:16879250
- CD14 (CD14 molecule): marker, IEP PMID:20302606 | implicated, IAGP PMID:19466271
- HSPD1 (heat shock protein family D (Hsp60) member 1): marker, IEP PMID:8255671
- PTGS2 (prostaglandin-endoperoxide synthase 2): marker, IEP PMID:18711055 | implicated, IAGP PMID:20720307

Shown not to apply (3):
- CFTR : not implicated, IAGP PMID:19880712
- GSTM1 : not implicated, IAGP PMID:20140303; IAGP PMID:22407040
- GSTT1 : not implicated, IAGP PMID:20140303; IAGP PMID:22407040
